Organism: Macaca mulatta
Source: Gene Ontology annotations
Aspect: molecular function
Evidence codes: IBA biological aspect of ancestor; IEA electronic annotation

Genes annotated directly (4):
- ESR1 (estrogen receptor 1): enables, IEA; IBA
- ESR2 (estrogen receptor 2): enables, IEA; IBA
- ESRRG (estrogen related receptor gamma): enables, IBA; IEA
- TRIM24 (tripartite motif containing 24): enables, IEA

Genes annotated directly: enables, IBA (10):
- AR (androgen receptor)
- F7FBW6
- NR3C2 (nuclear receptor subfamily 3 group C member 2)
- ESRRB (estrogen related receptor beta)
- NR1I2 (nuclear receptor subfamily 1 group I member 2)
- NR1I3 (nuclear receptor subfamily 1 group I member 3)
- NR3C1 (nuclear receptor subfamily 3 group C member 1)
- ESRRA (estrogen related receptor alpha)
- PGR (progesterone receptor)
- NR6A1 (nuclear receptor subfamily 6 group A member 1)

GO term: estrogen response element binding
Binding to an estrogen response element (ERE), a conserved sequence found in the promoters of genes whose expression is regulated in response to estrogen.
Identifier: GO:0034056
Synonyms: ERE binding
Parent terms: is a RNA polymerase II cis-regulatory region sequence-specific DNA binding
